DLX1 (distal-less homeobox 1)
Homo sapiens, ChEA3 tissue library, adipose

Content: genes co-expressed with the factor in samples of this tissue

Co-expressed genes (300):
MAB21L2 LHX8 RBM46 MSX2 DLX2 PCDHB2 PCDHA2 PCDHA12 WLS SULT1E1 NLRP2 CNTN5 CCDC190 AMH COL4A5 IGFBP2 PI15 FRZB ZSCAN1 PCDHGB6 MAGED2 P3H2 SLC2A12 PRSS35 LINC03040
NID2 PEBP4 TGFB2 S100A5 ENDOD1 BMP1 B4GALNT4 EDNRA MMP23A PLCH1 KLF5 PKIB MEF2B COL11A1 MAGED1 TRIM9 OGDHL CMBL FHL2 PCDHGB1 KIAA1755 FZD2 C4B COL21A1 COL27A1
DKK3 ECEL1P2 MOGAT2 CTXN1 ARHGAP23 PIK3R2 CYP21A1P ICAM5 PAPLN COL9A3 FIBIN APLP1 KCNK12 PFN2 RP11-359E7.3 CD82 ARMC12 CDHR1 CALY IGF2BP1 SLC20A2 NXPH4 PPIF TRIM67 F2RL2
MAGED4 GAL3ST3 TUBB2B AC234582.1 SREBF2 MATN3 SLC4A11 TRIM62 IDH2 PSD2 MAGED4B LCNL1 SIX1 SLC4A2 FRMD7 CHPF GPR62 TTYH3 TP53INP2 GSDMC MAB21L1 ADAM23 AC016629.7 SERINC2 ERG28
FABP3 CLPTM1 EXTL3 PLXNB2 RP1-34B20.4 GEMIN8P4 NKAIN4 XXBAC-BPG248L24.12 SALL1 BUD13P1 AP000344.4 C19orf81 RGS9BP LLGL1 ATP6AP1 KLHL38 RP13-395E19.2 RTL8B SQLE DKK2 OBSCN-AS1 SULT4A1 FLRT3 CH507-236L23.2 CH507-338C24.2
PCDHA11 NR2F2 CACNA1H CHST2 ACTN1 RP13-608F4.5 IGF2 SLC22A17 KLRG2 TTC29 LRIT2 PIGQP1 UBFD1 ERBB2 GPR37 C4A GDF5 EPHA7 PRSS12 NPW TMEM198 SLC2A5 EDN2 COL1A1 DAG1
FBXO16 SHROOM2 FOXC2 WFIKKN2 NDST4 DHCR24 JPH3 MMP23B SLC39A7 GLIS1 PIANP ST6GAL2 ABCG1 CFAP119 AC020915.2 RPS15AP36 NSMF CASKIN1 SC5D NAT14 MAMSTR G6PD CRACD RP11-712B9.5 CCDC8
GABRR2 NCDN CRH PCDH10 RAD51AP2 SCG2 CTD-2008P7.6 POU3F1 NEUROG3 CHPF2 RP11-554D14.2 CCND3 TRIM46 EMC10 FNDC10 PLEKHH1 TTC23L SLC1A5 SMARCA1 ELAVL2 LAPTM4B CPA4 TRAF4 GALNT2 GUCA1A
FADS2 GPC1 MPRIPP1 MEX3A LRRC17 RP4-730K3.3 FOXD4L1 PRR18 IFNWP2 BPI RP11-501C14.7 QPRT TES MID1IP1 AC018755.16 P3H1 ACTG2 RHBDL1 SHISA4 PACSIN3 H2BC12 OBSL1 AMN PTGDS TCTN3
AKR1B1 MUC1 NOXO1 SERP2 IGSF9B GOT2 FDPS LIN28B FBXL16 UCP1 MPZL1 MAGEL2 RHCE CYB561A3 SIGMAR1 CDKN2A SNRPN FAM171B SOX12 FMO6P PPARGC1A IVD CALD1 RARB MATCAP2
PLOD1 TFG IGF2BP3 SUMO2P17 SEC61A1 P3H4 SIX2 IL26 APOE PLA2R1 ADAMTS13 CTD-2554C21.1 HMGA1P3 CASQ2 CKMT1A AACS VCL SLC22A1 TBC1D2 MTSS2 IGFBP4 GSPT2 HCN2 INHA DHCR7
COL1A2 RP11-1166P10.1 ATXN10 MMP11 SPEG EVI5L ARMCX2 EDIL3 ZSWIM5P2 SLC39A13 TM2D2 SLC44A5 THSD4 AFP GRIN3B TMED3 CACNA2D4 NRSN2 SLC33A2 ADAM9 C1orf198 HPCA PIGT RAMP1 XXYLT1
